female gamete generation
Homo sapiens, Gene Ontology annotations

Generation of the female gamete; specialised haploid cells produced by meiosis and along with a male gamete takes part in sexual reproduction.

Identifier: GO:0007292
Parent terms: is a gamete generation
Child terms with annotated genes: female meiotic nuclear division (26); ovulation (6); oogenesis (64)
Aspect: biological process
Evidence codes: IEA electronic annotation; ISS sequence or structural similarity; TAS traceable author statement

Genes annotated directly (19):
- BCL2L10 (BCL2 like 10): involved in, TAS PMID:9878060
- BMP15 (bone morphogenetic protein 15): involved in, TAS PMID:9849956; IEA
- CGB3 (chorionic gonadotropin subunit beta 3): involved in, TAS PMID:10468638
- CGB7 (chorionic gonadotropin subunit beta 7): involved in, TAS PMID:10468638
- DCAF13 (DDB1 and CUL4 associated factor 13): involved in, IEA
- DIAPH2 (diaphanous related formin 2): involved in, TAS PMID:9497258
- DMC1 (DNA meiotic recombinase 1): involved in, TAS PMID:8602360; IEA
- FSHB (follicle stimulating hormone subunit beta): involved in, TAS PMID:8220432
- FSHR (follicle stimulating hormone receptor): involved in, TAS PMID:9020851
- GDF9 (growth differentiation factor 9): involved in, TAS PMID:7760846; TAS PMID:8849725; IEA
- HROB (homologous recombination factor with OB-fold): involved in, ISS; IEA
- M1AP (meiosis 1 associated protein): involved in, IEA; ISS PMID:16881047
- MCM8 (minichromosome maintenance 8 homologous recombination repair factor): involved in, ISS; IEA
- MCM9 (minichromosome maintenance 9 homologous recombination repair factor): involved in, ISS; IEA
- PARN (poly(A)-specific ribonuclease): involved in, TAS PMID:9736620
- PRDM9 (PR/SET domain 9): involved in, ISS
- SPO11 (SPO11 initiator of meiotic double strand breaks): involved in, TAS PMID:10534401; IEA
- TOB2 (transducer of ERBB2, 2): involved in, TAS PMID:10602502
- USP9X (ubiquitin specific peptidase 9 X-linked): involved in, TAS PMID:8922996

Further genes annotated to more specific terms (85):
- BRME1 (break repair meiotic recombinase recruitment factor 1)
- ZAR1L (zygote arrest 1 like)
- C14orf39 (chromosome 14 open reading frame 39)
- MEIOSIN (meiosis initiator)
- SOHLH2 (spermatogenesis and oogenesis specific basic helix-loop-helix 2)
- TRIM75 (tripartite motif containing 75)
- TNFAIP6 (TNF alpha induced protein 6)
- HORMAD1 (HORMA domain containing 1)
- PIWIL2 (piwi like RNA-mediated gene silencing 2)
- EDNRA (endothelin receptor type A)
- MMP2 (matrix metallopeptidase 2)
- WEE2 (WEE2 oocyte meiosis inhibiting kinase)
- WASHC5 (WASH complex subunit 5)
- TUT7 (terminal uridylyl transferase 7)
- SPIRE2 (spire type actin nucleation factor 2)
- YTHDF2 (YTH N6-methyladenosine RNA binding protein F2)
- TUT4 (terminal uridylyl transferase 4)
- DDB1 (damage specific DNA binding protein 1)
- NPPC (natriuretic peptide C)
- MARF1 (meiosis regulator and mRNA stability factor 1)
- TDRKH (tudor and KH domain containing)
- FIGLA (folliculogenesis specific bHLH transcription factor)
- ANG (angiogenin)
- FOXL2 (forkhead box L2)
- FMN2 (formin 2)
- PDE3A (phosphodiesterase 3A)
- MEIOC (meiosis specific with coiled-coil domain)
- MEIKIN (meiotic kinetochore factor)
- NANOS3 (nanos C2HC-type zinc finger 3)
- NDC80 (NDC80 kinetochore complex component)
- ZGLP1 (zinc finger GATA like protein 1)
- SPIRE1 (spire type actin nucleation factor 1)
- SKA2 (spindle and kinetochore associated complex subunit 2)
- NPM2 (nucleophosmin/nucleoplasmin 2)
- TUBB8 (tubulin beta 8 class VIII)
- KMT2D (lysine methyltransferase 2D)
- MEI4 (meiotic double-stranded break formation protein 4)
- TDRD5 (tudor domain containing 5)
- MEIOB (meiosis specific with OB-fold)
- PABPC1L (poly(A) binding protein cytoplasmic 1 like)
- RXFP2 (relaxin family peptide receptor 2)
- PTEN (phosphatase and tensin homolog)
- EDN1 (endothelin 1)
- NPR2 (natriuretic peptide receptor 2)
- LEP (leptin)
- REC114 (REC114 meiotic recombination protein)
- HPGD (15-hydroxyprostaglandin dehydrogenase)
- MOS (MOS proto-oncogene, serine/threonine kinase)
- YTHDC2 (YTH N6-methyladenosine RNA binding protein C2)
- OOSP2 (oocyte secreted protein 2)
- KAT8 (lysine acetyltransferase 8)
- YBX2 (Y-box binding protein 2)
- MMP19 (matrix metallopeptidase 19)
- RAB24 (RAB24, member RAS oncogene family)
- TRIP13 (thyroid hormone receptor interactor 13)
- SOHLH1 (spermatogenesis and oogenesis specific basic helix-loop-helix 1)
- TDRD7 (tudor domain containing 7)
- HSF2BP (heat shock transcription factor 2 binding protein)
- ZP3 (zona pellucida glycoprotein 3)
- NCAPH (non-SMC condensin I complex subunit H)
- RBM46 (RNA binding motif protein 46)
- TDRD6 (tudor domain containing 6)
- TOP2A (DNA topoisomerase II alpha)
- ORC4 (origin recognition complex subunit 4)
- ZAR1 (zygote arrest 1)
- STRA8 (stimulated by retinoic acid 8)
- CCNB1 (cyclin B1)
- IL12B (interleukin 12B)
- ZNF830 (zinc finger protein 830)
- PABPC4L (poly(A) binding protein cytoplasmic 4 like)
- NANOS1 (nanos C2HC-type zinc finger 1)
- SKA3 (spindle and kinetochore associated complex subunit 3)
- NRIP1 (nuclear receptor interacting protein 1)
- NANOS2 (nanos C2HC-type zinc finger 2)
- METTL3 (methyltransferase 3, N6-adenosine-methyltransferase complex catalytic subunit)
- EREG (epiregulin)
- BMPR1B (bone morphogenetic protein receptor type 1B)
- SKA1 (spindle and kinetochore associated complex subunit 1)
- MDK (midkine)
- IHO1 (interactor of HORMAD1 1)
- TDRD1 (tudor domain containing 1)
- PTN (pleiotrophin)
- LSM14B (LSM family member 14B)
- AMH (anti-Mullerian hormone)
- PLD6 (phospholipase D family member 6)
